microRNA set: CRYZL1
Species: Homo sapiens
Database: miEAA, NPInter mature

microRNAs (2):
hsa-miR-204-3p hsa-miR-211-3p
